MPL (Homo sapiens): relations recorded in curated interaction databases

MPL interacts with ACOT9 (BioGRID) [PMID 33961781]; ADGRL3 (BioGRID) [PMID 33961781]; ALCAM (BioGRID) [PMID 33961781]; ALX1 (BioGRID) [PMID 33961781]; ANKRA2 (BioGRID) [PMID 22649097]; ATP2A3 (BioGRID) [PMID 33961781]; ATXN2L (IntAct/BioGRID/HPRD) [PMID 11784712]; BAG3 (BioGRID) [PMID 23824909]; BTN2A2 (BioGRID) [PMID 33961781]; CCDC51 (BioGRID) [PMID 33961781]; CISD2 (BioGRID) [PMID 33961781]; CTDNEP1 (BioGRID) [PMID 33961781]; CTH (BioGRID) [PMID 33961781]; EGFR (BioGRID) [PMID 33961781]; EIF2AK3 (BioGRID) [PMID 33961781]; ERCC6 (BioGRID) [PMID 33961781]; FAAP100 (BioGRID) [PMID 33961781]; FAM171A2 (BioGRID) [PMID 33961781]; GOLGA7 (BioGRID) [PMID 33961781]; IGFBP5 (BioGRID) [PMID 33961781]; IRS2 (HPRD) [PMID 11054408]; JAK2 (IntAct/BioGRID/HPRD) [PMID 10979953, 24931576, 30755420]; KCNT2 (BioGRID) [PMID 33961781]; LRP12 (BioGRID) [PMID 33961781]; NSUN3 (BioGRID) [PMID 33961781].
MPL interacts with PAX3 (BioGRID) [PMID 33961781]; PDXP (BioGRID) [PMID 33961781]; PTPN11 (HPRD) [PMID 8541543]; RETSAT (BioGRID) [PMID 33961781]; ROBO1 (BioGRID) [PMID 33961781]; SHC1 (HPRD) [PMID 9122198]; SOCS1 (BioGRID/HPRD) [PMID 10517496, 29991678]; THPO (DIP/HPRD) [PMID 9252374, 9766811]; TSC2 (BioGRID) [PMID 33961781]; TYK2 (BioGRID) [PMID 33961781]; TYW1 (BioGRID) [PMID 33961781]; YWHAQ (BioGRID) [PMID 22649097]; ZNF282 (BioGRID) [PMID 33961781].